# regulation of ectodermal cell fate specification

Organism: Danio rerio
Source: Gene Ontology annotations
Aspect: biological process
Evidence codes: IGI genetic interaction; IMP mutant phenotype

Any process that mediates the specification of a cell into an ectoderm cell.

Genes annotated directly (3):
- tp63 (tumor protein p63): involved in, IMP PMID:31296872
- zdhhc13 (zDHHC palmitoyltransferase 13): acts upstream of or within, IMP PMID:24702307
- klf2a (KLF transcription factor 2a): acts upstream of or within, IGI with ZFIN:ZDB-MRPHLNO-100610-8, ZFIN:ZDB-MRPHLNO-140217-1 PMID:24211655

Identifier: GO:0042665
Synonyms: regulation of ectoderm cell fate specification
Parent terms: is a regulation of cell fate specification
Regulates: regulates ectodermal cell fate specification
